Organism: Mus musculus
Source: miEAA, TransmiR Tissues precursor

microRNAs (595):
mmu-mir-12188, mmu-mir-7229, mmu-mir-7046, mmu-mir-9-3, mmu-mir-16-2, mmu-mir-103-1, mmu-mir-8108, mmu-mir-5123, mmu-mir-1893, mmu-mir-7663, mmu-mir-25, mmu-mir-5615-1, mmu-mir-29b-2, mmu-mir-8107, mmu-mir-7665, mmu-mir-5100, mmu-mir-7657, mmu-mir-1934, mmu-mir-12181, mmu-mir-5627, mmu-mir-1970c, mmu-mir-7057, mmu-mir-6539, mmu-mir-19a, mmu-mir-6917,
mmu-mir-5130, mmu-mir-3064, mmu-mir-7052, mmu-mir-3103, mmu-mir-1199, mmu-mir-1950, mmu-mir-7048, mmu-mir-706, mmu-mir-7009, mmu-mir-3076, mmu-mir-3095, mmu-mir-5101, mmu-mir-6900, mmu-mir-5625, mmu-mir-6969, mmu-mir-6377, mmu-mir-7053, mmu-mir-325, mmu-mir-7029, mmu-mir-719, mmu-mir-8098, mmu-mir-3535, mmu-mir-344-1, mmu-mir-671, mmu-mir-3088,
mmu-mir-692-3, mmu-mir-23b, mmu-mir-6416, mmu-mir-6937, mmu-mir-5621, mmu-mir-30d, mmu-mir-370, mmu-mir-6997, mmu-mir-7689, mmu-mir-491, mmu-mir-1191b, mmu-mir-7054, mmu-mir-338, mmu-mir-320, mmu-mir-654, mmu-mir-30c-1, mmu-mir-484, mmu-mir-7063, mmu-mir-6914, mmu-mir-33, mmu-mir-6931, mmu-mir-677, mmu-mir-376b, mmu-mir-7024, mmu-mir-6984,
mmu-mir-6967-1, mmu-mir-7006, mmu-mir-5128, mmu-mir-6386, mmu-mir-6992, mmu-mir-101c, mmu-mir-7028, mmu-mir-7021, mmu-mir-376c, mmu-mir-935, mmu-mir-6370, mmu-mir-28a, mmu-mir-3572, mmu-mir-6925, mmu-mir-300, mmu-mir-1895, mmu-mir-546, mmu-mir-7219, mmu-mir-7117, mmu-mir-2139, mmu-mir-7213, mmu-mir-6998, mmu-mir-1903, mmu-mir-3473g, mmu-mir-7670,
mmu-mir-106b, mmu-mir-6958, mmu-mir-103-2, mmu-mir-5046, mmu-mir-7007, mmu-mir-6715, mmu-mir-1930, mmu-mir-3960, mmu-mir-504, mmu-mir-7666, mmu-mir-7119, mmu-mir-342, mmu-mir-3965, mmu-mir-5099, mmu-mir-1982, mmu-mir-7045, mmu-mir-3091, mmu-mir-7064, mmu-mir-7677, mmu-mir-6982, mmu-mir-7a-1, mmu-mir-3058, mmu-mir-6391, mmu-mir-7a-2, mmu-mir-6902,
mmu-mir-1951, mmu-mir-6944, mmu-mir-339, mmu-mir-7055, mmu-mir-7041, mmu-mir-6916, mmu-mir-1843b, mmu-mir-3471-1, mmu-mir-5135, mmu-mir-7227, mmu-mir-7015, mmu-mir-125a, mmu-mir-125b-1, mmu-mir-698, mmu-mir-3077, mmu-mir-6369, mmu-mir-707, mmu-mir-6945, mmu-mir-6376, mmu-mir-135a-2, mmu-mir-146b, mmu-mir-713, mmu-mir-328, mmu-mir-1931, mmu-mir-6236,
mmu-mir-5620, mmu-mir-1942, mmu-mir-3065, mmu-mir-107, mmu-mir-6927, mmu-mir-7687, mmu-mir-423, mmu-mir-704, mmu-mir-497b, mmu-mir-6963, mmu-mir-12192, mmu-mir-18a, mmu-mir-7087, mmu-mir-6352, mmu-mir-3105, mmu-mir-3062, mmu-mir-1904, mmu-mir-759, mmu-mir-6957, mmu-mir-6940, mmu-mir-22, mmu-mir-3081, mmu-mir-760, mmu-mir-688, mmu-mir-670,
mmu-mir-3069, mmu-mir-7115, mmu-mir-343, mmu-mir-7012, mmu-mir-7650, mmu-mir-5126, mmu-mir-6987, mmu-mir-1938, mmu-mir-7675, mmu-mir-702, mmu-mir-9-1, mmu-mir-1981, mmu-mir-6999, mmu-mir-7035, mmu-mir-26a-1, mmu-mir-6516, mmu-mir-709, mmu-mir-5098, mmu-mir-7067, mmu-mir-331, mmu-mir-7082, mmu-mir-21a, mmu-mir-8109, mmu-mir-6913, mmu-mir-346,
mmu-mir-8093, mmu-mir-684-1, mmu-mir-125b-2, mmu-mir-6965, mmu-mir-3473d, mmu-mir-6394, mmu-mir-7578, mmu-mir-7682, mmu-mir-3472, mmu-mir-6948, mmu-mir-7043, mmu-mir-5618, mmu-mir-7081, mmu-mir-5121, mmu-mir-582, mmu-mir-383, mmu-mir-6912, mmu-mir-6541, mmu-mir-6896, mmu-mir-872, mmu-mir-6970, mmu-mir-7002, mmu-mir-3087, mmu-mir-12193, mmu-mir-705,
mmu-mir-3066, mmu-mir-5104b, mmu-mir-6905, mmu-mir-7020, mmu-mir-1224, mmu-mir-151, mmu-mir-6928, mmu-mir-1231, mmu-mir-7036a, mmu-mir-5124a, mmu-mir-17, mmu-mir-376a, mmu-mir-19b-1, mmu-mir-1190, mmu-mir-692-2, mmu-mir-7026, mmu-mir-3082, mmu-mir-6919, mmu-mir-3618, mmu-mir-30e, mmu-mir-6364, mmu-mir-9b-2, mmu-mir-99b, mmu-mir-6399, mmu-mir-6407,
mmu-mir-132, mmu-mir-212, mmu-mir-7027, mmu-mir-488, mmu-mir-5623, mmu-mir-344i, mmu-mir-7037, mmu-mir-6907, mmu-mir-6897, mmu-mir-7658, mmu-mir-20a, mmu-mir-378a, mmu-mir-599, mmu-mir-26a-2, mmu-mir-6959, mmu-mir-8095, mmu-mir-219a-1, mmu-mir-7672, mmu-mir-7688, mmu-mir-3075, mmu-mir-6990, mmu-mir-12197, mmu-mir-6899, mmu-mir-6359, mmu-mir-667,
mmu-mir-7001, mmu-mir-7083, mmu-mir-6956, mmu-mir-326, mmu-mir-8100, mmu-let-7i, mmu-mir-1843a, mmu-mir-12184, mmu-mir-344c, mmu-mir-7681, mmu-mir-3473e, mmu-mir-6996, mmu-mir-6975, mmu-mir-16-1, mmu-mir-5125, mmu-mir-3080, mmu-mir-7019, mmu-mir-31, mmu-mir-6398, mmu-mir-7662, mmu-mir-1192, mmu-mir-762, mmu-mir-6345, mmu-mir-1306, mmu-mir-7660,
mmu-mir-6952, mmu-mir-12185, mmu-mir-5134, mmu-mir-124-1, mmu-mir-681, mmu-mir-12201, mmu-mir-344g, mmu-mir-3100, mmu-mir-5133, mmu-mir-15b, mmu-mir-3078, mmu-mir-3068, mmu-mir-92a-1, mmu-mir-3084-2, mmu-mir-6979, mmu-mir-1946b, mmu-mir-12187, mmu-mir-721, mmu-mir-8120, mmu-mir-5617, mmu-mir-6374, mmu-mir-744, mmu-mir-5710, mmu-mir-1945, mmu-mir-210,
mmu-let-7g, mmu-mir-3093, mmu-mir-6926, mmu-mir-207, mmu-mir-190a, mmu-mir-6414, mmu-mir-568, mmu-mir-1967, mmu-mir-802, mmu-mir-7b, mmu-mir-7073, mmu-mir-693, mmu-mir-6954, mmu-mir-7016, mmu-mir-3099, mmu-mir-876, mmu-mir-5619, mmu-mir-690, mmu-mir-9769, mmu-mir-145b, mmu-mir-5104, mmu-let-7b, mmu-mir-7654, mmu-mir-700, mmu-mir-149,
mmu-mir-652, mmu-mir-6402, mmu-mir-7033, mmu-mir-695, mmu-mir-3971, mmu-mir-1968, mmu-mir-8114, mmu-mir-425, mmu-mir-1929, mmu-mir-7079, mmu-mir-7648, mmu-mir-191, mmu-mir-1927, mmu-mir-3089, mmu-mir-101a, mmu-mir-139, mmu-mir-7240, mmu-mir-6946, mmu-mir-5122, mmu-mir-186, mmu-mir-1969, mmu-mir-3083b, mmu-mir-12196, mmu-mir-24-1, mmu-mir-6955,
mmu-mir-7031, mmu-mir-8090, mmu-mir-15a, mmu-mir-3092, mmu-mir-7022, mmu-mir-12202, mmu-mir-6387, mmu-mir-3084-1, mmu-mir-7013, mmu-mir-124-2, mmu-mir-8103, mmu-mir-6362, mmu-mir-7237, mmu-mir-7038, mmu-mir-6935, mmu-mir-3083, mmu-mir-219c, mmu-mir-7214, mmu-mir-1291, mmu-mir-1905, mmu-mir-6538, mmu-mir-92b, mmu-mir-28c, mmu-mir-6994, mmu-mir-7011,
mmu-mir-429, mmu-mir-664, mmu-mir-6966, mmu-mir-3094, mmu-mir-6910, mmu-mir-6964, mmu-mir-6960, mmu-mir-7065, mmu-mir-7226, mmu-mir-7042, mmu-mir-138-2, mmu-mir-7212, mmu-mir-185, mmu-mir-6951, mmu-mir-1961, mmu-mir-5103, mmu-mir-6971, mmu-mir-7044, mmu-mir-7235, mmu-mir-1964, mmu-mir-12191, mmu-mir-761, mmu-mir-12194, mmu-mir-3108, mmu-mir-6993,
mmu-mir-6908, mmu-mir-6941, mmu-let-7c-2, mmu-mir-7236, mmu-mir-9718, mmu-mir-2861, mmu-mir-3109, mmu-mir-7032, mmu-mir-6921, mmu-mir-711, mmu-mir-12180, mmu-mir-7220, mmu-mir-511, mmu-mir-7023, mmu-mir-7004, mmu-mir-128-1, mmu-mir-3067, mmu-mir-3569, mmu-mir-146a, mmu-mir-5112, mmu-mir-141, mmu-mir-344-2, mmu-mir-148a, mmu-mir-6930, mmu-mir-1943,
mmu-mir-7223, mmu-mir-6924, mmu-mir-7647, mmu-mir-6546, mmu-mir-7084, mmu-mir-7036b, mmu-mir-6933, mmu-mir-130c, mmu-mir-6929, mmu-mir-7005, mmu-mir-875, mmu-mir-5136, mmu-mir-215, mmu-mir-1896, mmu-mir-7231, mmu-mir-7671, mmu-mir-7679, mmu-mir-7049, mmu-let-7a-2, mmu-mir-1970b, mmu-mir-8097, mmu-mir-6922, mmu-mir-7075, mmu-mir-3057, mmu-mir-200a,
mmu-mir-330, mmu-mir-7039, mmu-mir-6915, mmu-mir-7661, mmu-mir-6904, mmu-mir-153, mmu-mir-7646, mmu-mir-7674, mmu-mir-6986, mmu-mir-697, mmu-mir-6418, mmu-mir-7061, mmu-mir-12203, mmu-mir-1947, mmu-mir-6240, mmu-mir-27b, mmu-mir-1901, mmu-mir-345, mmu-mir-32, mmu-mir-7068, mmu-mir-6988, mmu-mir-7685, mmu-mir-5131, mmu-mir-9768, mmu-mir-6898,
mmu-mir-7090, mmu-mir-5622, mmu-mir-7118, mmu-mir-3097, mmu-mir-1894, mmu-mir-8094, mmu-mir-93, mmu-mir-133c, mmu-mir-140, mmu-mir-5709, mmu-mir-12186, mmu-mir-7069, mmu-mir-6953, mmu-mir-7668, mmu-mir-6909, mmu-mir-5116, mmu-mir-29c, mmu-mir-6371, mmu-mir-1271, mmu-mir-7003, mmu-mir-8112, mmu-mir-6540, mmu-mir-301a, mmu-mir-7089, mmu-mir-5114,
mmu-mir-692-1, mmu-mir-7051, mmu-mir-5113, mmu-mir-124b, mmu-mir-203, mmu-mir-148b, mmu-mir-8105, mmu-mir-1960, mmu-mir-8092, mmu-mir-6962, mmu-mir-7008, mmu-mir-1839, mmu-mir-1b, mmu-mir-6980, mmu-mir-12182, mmu-mir-7655, mmu-mir-8104, mmu-mir-7078, mmu-mir-8118, mmu-mir-200b, mmu-mir-193a, mmu-mir-6995, mmu-mir-12179, mmu-mir-7664, mmu-mir-6947,
mmu-mir-7017, mmu-mir-6938, mmu-mir-3473c, mmu-mir-7080, mmu-mir-7070, mmu-mir-1191a, mmu-mir-466q, mmu-mir-3061, mmu-mir-200c, mmu-mir-483, mmu-mir-6920, mmu-mir-6405, mmu-mir-678, mmu-mir-7077, mmu-mir-686, mmu-mir-26b, mmu-mir-6934, mmu-mir-874, mmu-mir-1963, mmu-mir-1936, mmu-mir-7000, mmu-mir-7047, mmu-mir-7071, mmu-mir-6936, mmu-let-7e,
mmu-mir-375, mmu-mir-6939, mmu-mir-1958, mmu-mir-5624, mmu-mir-3101, mmu-mir-194-1, mmu-mir-6392, mmu-mir-7076, mmu-mir-7653, mmu-mir-7085, mmu-mir-7059, mmu-mir-1933, mmu-mir-1932, mmu-mir-6976, mmu-mir-6911, mmu-mir-6967-2, mmu-mir-1955, mmu-mir-486b, mmu-mir-6901, mmu-mir-3086

microRNA set: Pancreas
